Gene list: CD4 deficiency
Species: Homo sapiens
Database: Enrichr library Rare Diseases AutoRIF Gene Lists
Set type: genes associated with a disease
Resource: https://amp.pharm.mssm.edu/geneshot/

Genes (102):
- LDLR (low density lipoprotein receptor)
- CXCL9 (C-X-C motif chemokine ligand 9)
- IL21R (interleukin 21 receptor)
- BCL2L1 (BCL2 like 1)
- GATA3 (GATA binding protein 3)
- ITK (IL2 inducible T cell kinase)
- CCL3 (C-C motif chemokine ligand 3)
- CXCR3 (C-X-C motif chemokine receptor 3)
- CA2 (carbonic anhydrase 2)
- AIRE (autoimmune regulator)
- ICOS (inducible T cell costimulator)
- IL4 (interleukin 4)
- CXCL10 (C-X-C motif chemokine ligand 10)
- BCL6 (BCL6 transcription repressor)
- TBX21 (T-box transcription factor 21)
- TNFRSF4 (TNF receptor superfamily member 4)
- TEC (tec protein tyrosine kinase)
- CCL2 (C-C motif chemokine ligand 2)
- FOXP3 (forkhead box P3)
- HP (haptoglobin)
- RAG1 (recombination activating 1)
- IRF4 (interferon regulatory factor 4)
- CD5 (CD5 molecule)
- CD1D (CD1d molecule)
- IL13 (interleukin 13)
- FYN (FYN proto-oncogene, Src family tyrosine kinase)
- CXCR4 (C-X-C motif chemokine receptor 4)
- NOS2 (nitric oxide synthase 2)
- ADA (adenosine deaminase)
- STAT4 (signal transducer and activator of transcription 4)
- IL10 (interleukin 10)
- ARC (activity regulated cytoskeleton associated protein)
- IL27 (interleukin 27)
- TAT (tyrosine aminotransferase)
- CCL21 (C-C motif chemokine ligand 21)
- TG (thyroglobulin)
- SRC (SRC proto-oncogene, non-receptor tyrosine kinase)
- KIT (KIT proto-oncogene, receptor tyrosine kinase)
- CCR4 (C-C motif chemokine receptor 4)
- RAG2 (recombination activating 2)
- CD274 (CD274 molecule)
- TGFB1 (transforming growth factor beta 1)
- CD86 (CD86 molecule)
- SOCS1 (suppressor of cytokine signaling 1)
- CXCR5 (C-X-C motif chemokine receptor 5)
- IL2RG (interleukin 2 receptor subunit gamma)
- IL21 (interleukin 21)
- MTOR (mechanistic target of rapamycin kinase)
- MIP (major intrinsic protein of lens fiber)
- STAT3 (signal transducer and activator of transcription 3)
- CCL5 (C-C motif chemokine ligand 5)
- CCR5 (C-C motif chemokine receptor 5)
- CD40 (CD40 molecule)
- CCR6 (C-C motif chemokine receptor 6)
- FAS (Fas cell surface death receptor)
- CSF3R (colony stimulating factor 3 receptor)
- STAT6 (signal transducer and activator of transcription 6)
- CD69 (CD69 molecule)
- CD28 (CD28 molecule)
- IFNG (interferon gamma)
- CD38 (CD38 molecule)
- CD4 (CD4 molecule)
- CD44 (CD44 molecule (IN blood group))
- CD2 (CD2 molecule)
- CASP3 (caspase 3)
- TLR2 (toll like receptor 2)
- ICAM1 (intercellular adhesion molecule 1)
- PDCD1 (programmed cell death 1)
- IL2RA (interleukin 2 receptor subunit alpha)
- IL17A (interleukin 17A)
- CTLA4 (cytotoxic T-lymphocyte associated protein 4)
- JAK3 (Janus kinase 3)
- IL15 (interleukin 15)
- BCL2L11 (BCL2 like 11)
- CCR2 (C-C motif chemokine receptor 2)
- CD34 (CD34 molecule)
- MLN (motilin)
- ZAP70 (zeta chain of T cell receptor associated protein kinase 70)
- MYD88 (MYD88 innate immune signal transduction adaptor)
- TLR9 (toll like receptor 9)
- CD27 (CD27 molecule)
- IL17C (interleukin 17C)
- RORC (RAR related orphan receptor C)
- IL2 (interleukin 2)
- CCR7 (C-C motif chemokine receptor 7)
- CD14 (CD14 molecule)
- MOG (myelin oligodendrocyte glycoprotein)
- TNF (tumor necrosis factor)
- IL18 (interleukin 18)
- CIITA (class II major histocompatibility complex transactivator)
- APOE (apolipoprotein E)
- LCK (LCK proto-oncogene, Src family tyrosine kinase)
- STAT1 (signal transducer and activator of transcription 1)
- APC (APC regulator of Wnt signaling pathway)
- AHR (aryl hydrocarbon receptor)
- REL (REL proto-oncogene, NF-kB subunit)
- CD80 (CD80 molecule)
- C3 (complement C3)
- CD19 (CD19 molecule)
- BAX (BCL2 associated X, apoptosis regulator)
- APCS (amyloid P component, serum)
- TLR4 (toll like receptor 4)
